GO term: protein O-linked glycosylation
Species: Dictyostelium discoideum
Database: Gene Ontology annotations
Description: A glycoprotein biosynthetic process starting with the covalent linkage of carbohydrate or carbohydrate derivative unit via a glycosidic bond to the oxygen atom of a serine, threonine, hydroxylysine, hydroxyproline or tyrosine side chain in a protein, which can be further elongated with the sequential addition of sugar units resulting in the formation of a protein O-linked glycan.
Identifier: GO:0006493
Synonyms: protein amino acid O-linked glycosylation
Parent terms: is a glycoprotein biosynthetic process
Child terms with annotated genes: protein O-linked glycosylation via mannose (7); protein O-linked glycosylation via fucose (1); protein O-linked glycosylation via xylose (3)
Aspect: biological process
Evidence codes: IBA biological aspect of ancestor; IMP mutant phenotype

Genes annotated directly (1):
- gnt2 (GlcNAc transferase): acts upstream of or within, IMP PMID:14551185 | involved in, IBA

Further genes annotated to more specific terms (11):
- spyA (O-linked GlcNAc transferase)
- gnt9 (GlcNAc transferase)
- gnt12 (hypothetical protein)
- gnt13 (hypothetical protein)
- DDB_G0275853 (transmembrane protein)
- gnt10 (GlcNAc transferase)
- DDB_G0293170 (hypothetical protein)
- gnt15 (hypothetical protein)
- gnt11 (GlcNAc transferase)
- dgtB (dolichol-phosphate-mannose synthase)
- gnt14 (hypothetical protein)
